renal calyx
Mus musculus, Alliance of Genome Resources curated wild-type expression

Identifier: EMAPA:18676
Parent terms: part of metanephros
Aspect: anatomical structure

Genes expressed here (293):
- Adgrg1: (TS23, RNA in situ) PMID:21267068
- Enpp2: (TS23, RNA in situ) PMID:21267068
- Mtcl1: (TS23, RNA in situ) PMID:21267068
- Mgst1: (TS23, RNA in situ) PMID:21267068
- Faah: (TS23, RNA in situ) PMID:21267068
- Atp6v1e1 (ATPase, H+ transporting, lysosomal V1 subunit E1): (TS23, RNA in situ) PMID:21267068
- Cndp1: (TS23, RNA in situ) PMID:21267068
- Rnase4: (TS23, RNA in situ) PMID:21267068
- Sostdc1: (TS23, RNA in situ) PMID:21267068
- C4bp: (TS23, RNA in situ) PMID:21267068
- Snrpa1: (TS23, RNA in situ) PMID:21267068
- Ca4: (TS23, RNA in situ) PMID:21267068
- Hoxa10: (TS23, RNA in situ) PMID:21267068
- Cnot6l (CCR4-NOT transcription complex, subunit 6-like): (TS23, RNA in situ) PMID:21267068
- Dact2: (TS23, RNA in situ) PMID:21267068
- Syne4: (TS23, RNA in situ) PMID:21267068
- Igsf5: (TS23, RNA in situ) PMID:21267068
- Afm: (TS23, RNA in situ) PMID:21267068
- Cldn1: (TS23, RNA in situ) PMID:21267068
- Cdh16: (TS23, RNA in situ) PMID:21267068
- Psph (phosphoserine phosphatase): (TS23, RNA in situ) PMID:21267068
- Hsd3b1: (TS23, RNA in situ) PMID:21267068
- Kcna5: (TS23, RNA in situ) PMID:21267068
- Unc5b: (TS23, RNA in situ) PMID:21267068
- Folr1: (TS23, RNA in situ) PMID:21267068
- Frmd5: (TS23, RNA in situ) PMID:21267068
- Atp1b1 (ATPase, Na+/K+ transporting, beta 1 polypeptide): (TS23, RNA in situ) PMID:21267068
- Zfp87: (TS23, RNA in situ) PMID:21267068
- C1s1: (TS23, RNA in situ) PMID:21267068
- Npr3: (TS23, RNA in situ) PMID:21267068
- Scn8a: (TS23, RNA in situ) PMID:21267068
- Rhpn1: (TS23, RNA in situ) PMID:21267068
- Epb41l2: (TS23, RNA in situ) PMID:21267068
- Slc6a13: (TS23, RNA in situ) PMID:21267068
- Cpsf4: (TS23, RNA in situ) PMID:21267068
- Grb7: (TS23, RNA in situ) PMID:21267068
- Mep1a: (TS23, RNA in situ) PMID:21267068
- Zcchc18: (TS23, RNA in situ) PMID:21267068
- Acaa1b: (TS23, RNA in situ) PMID:21267068
- Pola2: (TS23, RNA in situ) PMID:21267068
- Hook2 (hook microtubule tethering protein 2): (TS23, RNA in situ) PMID:21267068
- Tgm2: (TS23, RNA in situ) PMID:21267068
- Hsd3b5: (TS23, RNA in situ) PMID:21267068
- Dazap2: (TS23, RNA in situ) PMID:21267068
- Tmem176b: (TS23, RNA in situ) PMID:21267068
- Rhcg: (TS23, RNA in situ) PMID:21267068
- Plekha5: (TS23, RNA in situ) PMID:21267068
- Slc4a8: (TS23, RNA in situ) PMID:21267068
- Dach1: (TS23, RNA in situ) PMID:21267068
- Serpina1e: (TS23, RNA in situ) PMID:21267068
- Ovol1: (TS23, RNA in situ) PMID:21267068
- Atp11a: (TS23, RNA in situ) PMID:21267068
- Sox9: (TS23, RNA in situ) PMID:21267068
- Tbc1d10a: (TS23, RNA in situ) PMID:21267068
- Sepsecs: (TS23, RNA in situ) PMID:21267068
- Aktip: (TS23, RNA in situ) PMID:21267068
- Cldn8: (TS23, RNA in situ) PMID:21267068
- Mrap: (TS23, RNA in situ) PMID:21267068
- Etv5: (TS23, RNA in situ) PMID:21267068
- Abhd17c: (TS23, RNA in situ) PMID:21267068
- Retreg1 (reticulophagy regulator 1): (TS23, RNA in situ) PMID:21267068
- Anxa11: (TS23, RNA in situ) PMID:21267068
- Itgav: (TS23, RNA in situ) PMID:21267068
- Msmo1: (TS23, RNA in situ) PMID:21267068
- Gprc5a: (TS23, RNA in situ) PMID:21267068
- Gstt3: (TS23, RNA in situ) PMID:21267068
- Slc35b4: (TS23, RNA in situ) PMID:21267068
- Cldn2: (TS23, RNA in situ) PMID:21267068
- Plac8: (TS23, RNA in situ) PMID:21267068
- Grhl2: (TS23, RNA in situ) PMID:21267068
- Bex4: (TS23, RNA in situ) PMID:21267068
- Ccdc198: (TS23, RNA in situ) PMID:21267068
- Thy1: (TS23, RNA in situ) PMID:21267068
- Dnajc22: (TS23, RNA in situ) PMID:21267068
- Ripk4: (TS23, RNA in situ) PMID:21267068
- Ugt2b34 (UDP glucuronosyltransferase 2 family, polypeptide B34): (TS23, RNA in situ) PMID:21267068
- Krt18: (TS23, RNA in situ) PMID:21267068
- Nat8f2: (TS23, RNA in situ) PMID:21267068
- Olfml3: (TS23, RNA in situ) PMID:21267068
- Firre: (TS23, RNA in situ) PMID:21267068
- Vav3: (TS23, RNA in situ) PMID:21267068
- Nes (nestin): (TS23, RNA in situ) PMID:21267068
- Anpep: (TS23, RNA in situ) PMID:21267068
- Rassf9: (TS23, RNA in situ) PMID:21267068
- Tbx3: (TS23, RNA in situ) PMID:21267068
- Kcnk1: (TS23, RNA in situ) PMID:21267068
- Slc47a1: (TS23, RNA in situ) PMID:21267068
- Rbm47: (TS23, RNA in situ) PMID:21267068
- Fggy: (TS23, RNA in situ) PMID:21267068
- Dnmt3b: (TS23, RNA in situ) PMID:21267068
- Serpina1c: (TS23, RNA in situ) PMID:21267068
- Abhd14b (abhydrolase domain containing 14b): (TS23, RNA in situ) PMID:21267068
- Slc16a6: (TS23, RNA in situ) PMID:21267068
- Pbld2: (TS23, RNA in situ) PMID:21267068
- Nipal3: (TS23, RNA in situ) PMID:21267068
- Stc1: (TS23, RNA in situ) PMID:21267068
- Casp8ap2: (TS23, RNA in situ) PMID:21267068
- Sel1l3: (TS23, RNA in situ) PMID:21267068
- Jak2 (Janus kinase 2): (TS23, RNA in situ) PMID:21267068
- Marveld3: (TS23, RNA in situ) PMID:21267068
- Gcsh: (TS23, RNA in situ) PMID:21267068
- Hoxd3: (TS23, RNA in situ) PMID:21267068
- Hs6st1: (TS23, RNA in situ) PMID:21267068
- Pter: (TS23, RNA in situ) PMID:21267068
- Snap91: (TS23, RNA in situ) PMID:21267068
- Myo7b: (TS23, RNA in situ) PMID:21267068
- Hey1: (TS23, RNA in situ) PMID:21267068
- Aldh1a3: (TS23, RNA in situ) PMID:21267068
- Irf6: (TS23, RNA in situ) PMID:21267068
- Gclc: (TS23, RNA in situ) PMID:21267068
- Pcp4: (TS23, RNA in situ) PMID:21267068
- Vil1: (TS23, RNA in situ) PMID:21267068
- Map3k1: (TS23, RNA in situ) PMID:21267068
- Tmem252: (TS23, RNA in situ) PMID:21267068
- Pamr1: (TS23, RNA in situ) PMID:21267068
- Afp: (TS23, RNA in situ) PMID:21267068
- Ly6a (lymphocyte antigen 6 family member A): (TS23, RNA in situ) PMID:21267068
- Trmt10c: (TS23, RNA in situ) PMID:21267068
- Cd34: (TS23, RNA in situ) PMID:21267068
- Cttnbp2nl: (TS23, RNA in situ) PMID:21267068
- Arhgap24: (TS23, RNA in situ) PMID:21267068
- Tacstd2: (TS23, RNA in situ) PMID:21267068
- Dll1: (TS23, RNA in situ) PMID:21267068
- Rcsd1: (TS23, RNA in situ) PMID:21267068
- Dsg2: (TS23, RNA in situ) PMID:21267068
- Hkdc1: (TS23, RNA in situ) PMID:21267068
- Tnnc1 (troponin C, cardiac/slow skeletal): (TS23, RNA in situ) PMID:21267068
- Chchd10: (TS23, RNA in situ) PMID:21267068
- Ephb6: (TS23, RNA in situ) PMID:21267068
- Sdc4 (syndecan 4): (TS23, RNA in situ) PMID:21267068
- Epb41l5: (TS23, RNA in situ) PMID:21267068
- Dsp: (TS23, RNA in situ) PMID:21267068
- Pdzk1: (TS23, RNA in situ) PMID:21267068
- Nherf1: (TS23, RNA in situ) PMID:21267068
- Acadl: (TS23, RNA in situ) PMID:21267068
- Ager (advanced glycosylation end product-specific receptor): (TS23, RNA in situ) PMID:21267068
- Cldn11: (TS23, RNA in situ) PMID:21267068
- Cluh: (TS23, RNA in situ) PMID:21267068
- Cycs: (TS23, RNA in situ) PMID:21267068
- Mrpl23: (TS23, RNA in situ) PMID:21267068
- Lrp2 (low density lipoprotein receptor-related protein 2): (TS23, RNA in situ) PMID:21267068
- Pkhd1: (TS23, RNA in situ) PMID:21267068
- Mal2: (TS23, RNA in situ) PMID:21267068
- Polr3e: (TS23, RNA in situ) PMID:21267068
- Parm1: (TS23, RNA in situ) PMID:21267068
- Tmprss2: (TS23, RNA in situ) PMID:21267068
- Pdgfa: (TS23, RNA in situ) PMID:21267068
- Pla2g4a: (TS23, RNA in situ) PMID:21267068
- Gabarapl1: (TS23, RNA in situ) PMID:21267068
- Cyp7b1: (TS23, RNA in situ) PMID:21267068
- Thnsl2: (TS23, RNA in situ) PMID:21267068
- Fosl2: (TS23, RNA in situ) PMID:21267068
- Slc13a1: (TS23, RNA in situ) PMID:21267068
- Krt7: (TS23, RNA in situ) PMID:21267068
- Rprd1a: (TS23, RNA in situ) PMID:21267068
- Nacc2: (TS23, RNA in situ) PMID:21267068
- Cthrc1: (TS23, RNA in situ) PMID:21267068
- Prxl2a (peroxiredoxin like 2A): (TS23, RNA in situ) PMID:21267068
- Klhl14: (TS23, RNA in situ) PMID:21267068
- Rassf6: (TS23, RNA in situ) PMID:21267068
- Tnfrsf21: (TS23, RNA in situ) PMID:21267068
- Gas6 (growth arrest specific 6): (TS23, RNA in situ) PMID:21267068
- Serpina1a: (TS23, RNA in situ) PMID:21267068
- Pde8b: (TS23, RNA in situ) PMID:21267068
- Rap1gap: (TS23, RNA in situ) PMID:21267068
- Pcbd1: (TS23, RNA in situ) PMID:21267068
- Adhfe1: (TS23, RNA in situ) PMID:21267068
- Mapt: (TS23, RNA in situ) PMID:21267068
- Grtp1: (TS23, RNA in situ) PMID:21267068
- Acaa1a: (TS23, RNA in situ) PMID:21267068
- Elovl2: (TS23, RNA in situ) PMID:21267068
- Dsc2: (TS23, RNA in situ) PMID:21267068
- Ccnd1: (TS23, RNA in situ) PMID:21267068
- Aadat: (TS23, RNA in situ) PMID:21267068
- Sec11a (SEC11 homolog A, signal peptidase complex subunit): (TS23, RNA in situ) PMID:21267068
- Rigi: (TS23, RNA in situ) PMID:21267068
- Cyp2j6: (TS23, RNA in situ) PMID:21267068
- Ptprj: (TS23, RNA in situ) PMID:21267068
- Fzd4 (frizzled class receptor 4): (TS23, RNA in situ) PMID:21267068
- Pcsk9: (TS23, RNA in situ) PMID:21267068
- Nedd9: (TS23, RNA in situ) PMID:21267068
- Emb: (TS23, RNA in situ) PMID:21267068
- Akr1b8: (TS23, RNA in situ) PMID:21267068
- Ugt1a10: (TS23, RNA in situ) PMID:21267068
- F3: (TS23, RNA in situ) PMID:21267068
- Klhdc7a: (TS23, RNA in situ) PMID:21267068
- Gata3: (TS23, RNA in situ) PMID:21267068
- Eva1a (eva-1 homolog A, regulator of programmed cell death): (TS23, RNA in situ) PMID:21267068
- Lrpap1: (TS23, RNA in situ) PMID:21267068
- Ano1: (TS23, RNA in situ) PMID:21267068
- Sorl1: (TS23, RNA in situ) PMID:21267068; (TS26, RNA in situ)
- Gipc2: (TS23, RNA in situ) PMID:21267068
- Hoxb6: (TS23, RNA in situ) PMID:21267068
- Pdzk1ip1: (TS23, RNA in situ) PMID:21267068
- Pgap6: (TS23, RNA in situ) PMID:21267068
- Krt19 (keratin 19): (TS23, RNA in situ) PMID:21267068
- Fras1: (TS23, RNA in situ) PMID:21267068
- H2-T10: (TS23, RNA in situ) PMID:21267068
- Ttc22: (TS23, RNA in situ) PMID:21267068
- Tmem176a: (TS23, RNA in situ) PMID:21267068
- Clrn3 (clarin 3): (TS23, RNA in situ) PMID:21267068
- Ugt2b38: (TS23, RNA in situ) PMID:21267068
- Mocs2 (molybdenum cofactor synthesis 2): (TS28, knock-in reporter) PMID:27138983
- Hacl1: (TS23, RNA in situ) PMID:21267068
- Rarb: (TS23, RNA in situ) PMID:21267068
- Anxa9: (TS23, RNA in situ) PMID:21267068
- Mapkapk3: (TS23, RNA in situ) PMID:21267068
- Gpn2: (TS23, RNA in situ) PMID:21267068
- Gna14: (TS23, RNA in situ) PMID:21267068
- Amacr: (TS23, RNA in situ) PMID:21267068
- Cd9 (CD9 antigen): (TS23, RNA in situ) PMID:21267068
- Krt80: (TS23, RNA in situ) PMID:21267068
- Fam149a: (TS23, RNA in situ) PMID:21267068
- Fxyd2: (TS23, RNA in situ) PMID:21267068
- Ostf1: (TS28, knock-in reporter) PMID:28936620
- C1qtnf12: (TS23, RNA in situ) PMID:21267068
- Thsd7a: (TS23, RNA in situ) PMID:21267068
- Mmp23: (TS23, RNA in situ) PMID:21267068
- Aldob: (TS23, RNA in situ) PMID:21267068
- Rogdi: (TS23, RNA in situ) PMID:21267068
- Acsl1: (TS23, RNA in situ) PMID:21267068
- Epas1: (TS23, RNA in situ) PMID:21267068
- Mboat1: (TS23, RNA in situ) PMID:21267068
- S100g: (TS23, RNA in situ) PMID:21267068
- Ugp2: (TS23, RNA in situ) PMID:21267068
- Foxq1: (TS23, RNA in situ) PMID:21267068
- Hmgn1: (TS23, RNA in situ) PMID:21267068
- Ezr: (TS23, RNA in situ) PMID:21267068
- Fdft1: (TS23, RNA in situ) PMID:21267068
- Tgfbr3: (TS23, RNA in situ) PMID:21267068
- Hmgcs2: (TS23, RNA in situ) PMID:21267068
- Stac2: (TS23, RNA in situ) PMID:21267068
- Wscd1: (TS23, RNA in situ) PMID:21267068
- Gpd1: (TS23, RNA in situ) PMID:21267068
- Sult1d1: (TS23, RNA in situ) PMID:21267068
- Marveld2: (TS23, RNA in situ) PMID:21267068
- Anxa13: (TS23, RNA in situ) PMID:21267068
- Mal (myelin and lymphocyte protein, T cell differentiation protein): (TS23, RNA in situ) PMID:21267068
- Frk (fyn-related kinase): (TS23, RNA in situ) PMID:21267068
- H2-T22: (TS23, RNA in situ) PMID:21267068
- Gcnt1: (TS23, RNA in situ) PMID:21267068
- Ackr3: (TS23, RNA in situ) PMID:21267068
- Rassf7: (TS23, RNA in situ) PMID:21267068
- Gdpd1: (TS23, RNA in situ) PMID:21267068
- Ugt1a6b: (TS23, RNA in situ) PMID:21267068
- Bambi: (TS23, RNA in situ) PMID:21267068
- Glb1l2: (TS23, RNA in situ) PMID:21267068
- Clic5 (chloride intracellular channel 5): (TS23, RNA in situ) PMID:21267068
- Esrp2: (TS23, RNA in situ) PMID:21267068
- Capn10: (TS23, RNA in situ) PMID:21267068
- Scnn1g: (TS23, RNA in situ) PMID:21267068
- Ppargc1a: (TS23, RNA in situ) PMID:21267068
- Dcdc2a: (TS23, RNA in situ) PMID:21267068
- A4galt: (TS23, RNA in situ) PMID:21267068
- Lama5: (TS23, RNA in situ) PMID:21267068
- Il1rap: (TS23, RNA in situ) PMID:21267068
- Osbpl3: (TS23, RNA in situ) PMID:21267068
- Ly6g2: (TS23, RNA in situ) PMID:21267068
- Rab3ip: (TS23, RNA in situ) PMID:21267068
- Soat1: (TS23, RNA in situ) PMID:21267068
- Tinag: (TS23, RNA in situ) PMID:21267068
- Krt8: (TS23, RNA in situ) PMID:21267068
- Qprt: (TS23, RNA in situ) PMID:21267068
- Acp1: (TS23, RNA in situ) PMID:21267068
- Plscr1: (TS23, RNA in situ) PMID:21267068
- Steap2 (six transmembrane epithelial antigen of prostate 2): (TS23, RNA in situ) PMID:21267068
- Mak16: (TS23, RNA in situ) PMID:21267068
- Cds1 (CDP-diacylglycerol synthase 1): (TS23, RNA in situ) PMID:21267068
- Prss8 (serine protease 8 (prostasin)): (TS23, RNA in situ) PMID:21267068
- Tle4: (TS23, RNA in situ) PMID:21267068
- Cdkl1: (TS23, RNA in situ) PMID:21267068
- Tcn2: (TS23, RNA in situ) PMID:21267068
- Slc17a4: (TS23, RNA in situ) PMID:21267068
- Ugt1a7c: (TS23, RNA in situ) PMID:21267068
- Clmn (calmin): (TS23, RNA in situ) PMID:21267068
- Spint2: (TS23, RNA in situ) PMID:21267068
- Camk2b (calcium/calmodulin-dependent protein kinase II, beta): (TS23, RNA in situ) PMID:21267068
- Slc2a2: (TS23, RNA in situ) PMID:21267068
- Pgcka1: (TS23, RNA in situ) PMID:21267068
- Ppp1r3c: (TS23, RNA in situ) PMID:21267068
- Mettl16: (TS23, RNA in situ) PMID:21267068
- Cntn1 (contactin 1): (TS23, RNA in situ) PMID:21267068
- Ap1m2: (TS23, RNA in situ) PMID:21267068
- Arg1: (TS23, RNA in situ) PMID:21267068
- Cldn7: (TS23, RNA in situ) PMID:21267068
- AA986860: (TS23, RNA in situ) PMID:21267068
- Ttc36: (TS23, RNA in situ) PMID:21267068
- Mt1: (TS23, RNA in situ) PMID:21267068
- Psap: (TS28, RNA in situ) PMID:7992842
- Hpn: (TS23, RNA in situ) PMID:21267068
- Serpina1b: (TS23, RNA in situ) PMID:21267068
- Adamts16: (TS23, RNA in situ) PMID:21267068
- Notum: (TS23, RNA in situ) PMID:21267068
